Organism: Sus scrofa
Source: Gene Ontology annotations
Aspect: biological process
Evidence codes: IEA electronic annotation

Genes annotated directly (1):
- FZD7 (frizzled class receptor 7): involved in, IEA

GO term: negative regulation of ectodermal cell fate specification
Any process that restricts, stops or prevents a cell from specifying into an ectoderm cell.
Identifier: GO:0042666
Synonyms: down regulation of ectodermal cell fate specification; down-regulation of ectodermal cell fate specification; downregulation of ectodermal cell fate specification; negative regulation of ectoderm cell fate specification; suppression of ectoderm cell fate; suppression of ectodermal cell fate
Parent terms: is a negative regulation of cell fate specification; is a regulation of ectodermal cell fate specification
Regulates: negatively regulates ectodermal cell fate specification
